Organism: Homo sapiens
Source: Harmonizome dataset InterPro Predicted Protein Domain Annotations
Set type: protein domain
Association: protein-protein domain associations by sequence similarity to domain signatures
Measurement: association by computational motif search

Genes (15):
- DGKH (diacylglycerol kinase eta)
- SPHK1 (sphingosine kinase 1)
- DGKK (diacylglycerol kinase kappa)
- AGK (acylglycerol kinase)
- CERKL (CERK like autophagy regulator)
- DGKA (diacylglycerol kinase alpha)
- DGKG (diacylglycerol kinase gamma)
- DGKQ (diacylglycerol kinase theta)
- DGKI (diacylglycerol kinase iota)
- CERK (ceramide kinase)
- SPHK2 (sphingosine kinase 2)
- DGKZ (diacylglycerol kinase zeta)
- DGKB (diacylglycerol kinase beta)
- DGKD (diacylglycerol kinase delta)
- DGKE (diacylglycerol kinase epsilon)

Gene set: Diacylglycerol kinase, catalytic domain
Link: https://www.ebi.ac.uk/interpro/entry/IPR001206
